Organism: Mus musculus (genes given as human orthologs)
Source: Harmonizome dataset ChEA Transcription Factor Binding Site Profiles
Set type: transcription factor binding site profile
Association: gene-transcription factor binding site profile associations from low-throughput or high-throughput transcription factor functional studies
Measurement: association by data aggregation

Genes (1347):
ACP3, IGFBP7, USP54, PPP1R14C, LGR6, BAMBI, VEGFD, SLC34A3, BSDC1, DDX6, PRKCE, LARS2, CYYR1, TGFBR1, PPFIBP2, TMEM108, ZFP92, PTPRG, TBC1D20, ARF1, CHDH, ABHD2, TTC21A, DYNLL1, HNRNPC,
RBBP8, RCCD1, TNS2, ZSWIM6, BIRC5, ARHGAP26, ADGRL3, TPK1, NR1H4, SLC67A2, ENOX1, FAM13A, APOC1, FRY, LYRM1, SOSTDC1, DNAJB1, TAF10, SFXN5, TRIM59, FGFR2, SMOC1, NUP133, GPC3, PSAP,
MATN2, HS2ST1, COL5A1, ARHGAP18, BCAM, HOXC5, CASZ1, LRRC36, PPP1R3C, NXN, MORC2, CDKN1B, DHX35, MYO18A, SMNDC1, SLC10A6, CIC, NUTF2, CLMN, ACTR3, EPB41L4B, CDK19, PLCB1, PNO1, PIGT,
SART3, GRHL2, LMO4, POLR2E, COL4A2, TRABD2B, EXTL3, SEC11A, OXSM, STX6, ETV6, PAPSS1, DUSP8, DENND4C, GALNT15, SLIT3, BBOX1, TOB2, KCNC4, ARID4A, DAPK2, VIT, CPNE8, SENP3, ST3GAL1,
LPCAT2, TMEM170B, MPHOSPH9, RIOK1, TP53INP1, CASQ2, ASXL2, RAB11B, IQGAP2, PRR16, PYCARD, RERE, BCL7B, AGL, LYZL4, DHFR, NIBAN1, TM4SF20, NEDD9, CELSR1, SIN3A, ITPKB, ANAPC16, PIN4, CYTH1,
FUBP3, LRRFIP1, TNS3, ANKDD1B, SRGAP1, MBNL2, N4BP2, ABHD12, AKAP19, KIF21A, RBM26, TFAP2A, SGMS1, KCTD16, POP7, ATP1A1, CDKN2AIP, SDHB, RETREG2, ACOT7, FARP1, SVBP, GNAZ, GRIK4, GOLGA7,
ANTXR1, UBE2F, IFITM10, MRPL42, FOXP4, PTBP2, SEMA3E, PRDX1, PWWP2B, ATG7, TOP3A, DRC3, EYA2, SLC39A10, SH3RF2, LRATD2, NHSL3, IL17B, ARID1B, GSK3A, RBM15, SCOC, REPS1, AIG1, COL4A3,
VDAC1, SSX2IP, SLC12A8, DNM3, TPRG1, EVI5L, TENM2, NAV2, BAIAP2L1, PBX1, NCEH1, TTF2, CXCL14, GNB1L, TMX1, ACE, FBXO28, TRAF3, MAP3K1, EPB41L4A, AGRN, PLXNB2, MCCC1, SERPINA12, BCO1,
SFI1, EIPR1, NAA38, SLC7A10, UBE4A, MBNL1, DVL3, PDPK1, VPS39, DPF2, IGF1R, PCDH1, FOSB, ERCC6L2, JADE2, ZBTB7C, DAB2IP, NELL1, DLGAP4, VKORC1L1, CCDC3, OSER1, TSSC4, EPRS1, TMEM140,
ACTMAP, LMTK2, NFX1, INHBB, TEX2, NFKB1, PIGC, SULF2, KCNK10, NUP93, EPHB6, YWHAQ, BICD2, CALML3, TNS4, TMTC1, SLC25A13, HES1, SDR42E1, FMN1, IGLL1, ACSL3, FRG1, NFIB, CCN1,
SLC19A2, TESK1, TP73, DNAJC5B, MEDAG, TBCB, ARHGEF19, NAMPT, MPP7, IL1RAP, ETFB, NUDCD3, PPP2R1A, MSRB2, PON2, ALDH4A1, PEAK1, ZMIZ1, RNF20, TMCO6, ELOVL6, PRKCA, ADAMTS17, DNAH2, IFITM2,
LATS2, INPP5K, KCNMA1, PTN, LOC100652824, TEKT2, MTFP1, RPL24, ITSN2, RFX3, TRPV4, KIFC3, CAV1, PRSS51, SLC6A2, MROH8, RAD9B, EIF4ENIF1, EPHB4, PTPRF, FNTB, WHRN, SACK1A, ARAP1, IL36R,
CRYZL1, SIAH1, FAM193A, ABLIM3, HIF1A, TMEM131L, NBL1, HHAT, PLCL1, GEMIN4, GCLM, DCAF5, MAP1B, PTPN13, ANO2, ULK4, SLC2A6, GTF3C6, ZNF574, COL17A1, CCRL2, SYT17, PGM3, PPL, SKP1,
KDM4C, S100A3, POU2F3, ABL2, ATXN1, CD34, HIVEP3, S100A4, COL24A1, GOLIM4, LRCH4, SLC20A2, CENPP, FZD7, LAMA2, LHFPL7, MYOF, ACVR1B, ARHGAP42, SGCD, SRGAP2, TPST2, HSP90AA1, VCP, OSGIN2,
GTF2E1, RAD51B, PBX4, RHOB, NUB1, TXNDC8, MXD4, ME3, CDH1, PEX10, SERPINB8, ACSBG1, PSMB3, REEP3, ACTN1, MAST4, AQP3, MAX, CEP57L1, DGAT1, KLHDC4, MMD, PTMA, NDUFS4, PLB1,
CCDC121, KLRG2, TBC1D2, ZFC3H1, ITPR2, CAPZA2, ATP8A2, LMO1, ISCU, FZD5, KIRREL1, MICALL1, RORA, OCM, BHLHE40, TPD52, THSD1, PLCG2, SERPINB2, CORO7, RFXANK, RAPGEF1, ACTR1A, PDE4D, FAT2,
PXDC1, HOXA2, MTERF4, IMPACT, WASF2, NHSL1, CLN5, PIGN, BARX2, EXT1, MAP1LC3B, TXNRD3, TACC2, MEX3B, CHST11, PALLD, CTNNB1, PAPLN, OXNAD1, MRPL45, USP2, CSGALNACT2, LGR5, SPINK2, SUSD6,
WFDC3, WDPCP, ZNF648, MTMR12, PFKP, CAVIN1, LRRC30, RPL23, RSPRY1, KLF6, ECE1, CDH3, TSPAN18, PLEKHA2, KRT78, MERTK, DDX59, DSP, NCKAP5, PPT2, MAP2K4, DIPK1A, ZNF704, ILKAP, TP63,
ZNF142, POU3F1, DIPK1C, PRELP, SLC9A9, CEP112, COLEC10, SFR1, BOK, NDUFA10, PARD3, VSNL1, NTM, AFDN, MEIS2, SMARCA2, N4BP3, CEMIP, IL31RA, CIAO1, ITM2B, LGR4, PCBP3, SPG21, PKNOX2,
AUTS2, MAP6, RUNX1, OPLAH, PPTC7, ATP13A2, TJAP1, MOXD1, PAQR7, UPF1, CLDN8, ALDH1L1, LAMA3, SLC25A48, UCP3, NOTCH2, SLC33A1, NFIX, UBE2Q2, CAGE1, ABCA1, RIOX1, PABPC4, IFFO2, SMAP1,
PAWR, ATOX1, CSRNP1, PALMD, ZNF280D, HEXIM2, RAB11FIP4, VPS29, FAM180A, ATP2A2, CCDC27, PRICKLE2, ANKHD1, TNRC6C, SKI, CYLD, LAD1, SCRIB, WDR47, TLE4, SLC7A1, DUSP14, GUCY1A1, EPS8L3, TMEM65,
MFAP3L, ORAI2, SRD5A1, GARIN5A, SPOCK1, NEK7, CHST12, XPNPEP3, TBC1D8, BORCS8, CSNK2B, TMEM95, SF3A3, FBRSL1, SLC2A1, FBXL18, EDNRA, MEGF6, NUP153, RNF152, ETL4, TOR3A, FAM167A, CORO2B, RWDD2A,
EPHA2, CNIH3, SNRPD3, MDC1, OXTR, HSPB8, GGNBP1, CRIM1, EIF2AK3, TTLL12, KRT31, OSBP, SERPINA3, MAP7, PIWIL2, CDS1, FAM135A, NUDT2, NSMCE2, RHOF, PDE4B, MLH1, DNAJC5, CCDC182, TSC22D2,
KLF15, UROC1, LRWD1, XDH, ARVCF, HAUS3, MTUS1, ARL15, EMID1, GRXCR2, GPSM2, WDR35, ARIH2, DUOX1, PIGU, FBXL17, PKM, THRA, SH3PXD2B, ASAP1, AKNAD1, TIMP2, FRMD4A, MRPS11, UGT1A1,
KLF9, HNRNPF, CRACDL, KCTD5, LRRC27, GALNT11, HMCN1, NFYB, HSD17B12, TMPRSS11E, KCTD1, HSPA13, EIF4A2, VAC14, LRP6, PHPT1, PXN, SPARC, GASK1B, AANAT, AGPAT1, ADGRA3, PTPRU, MICAL2, TMCO4,
SEC14L1, DAAM1, ETV4, RSBN1L, DMKN, RXRA, CCND3, ENO1, IMP3, SMARCAD1, TNC, SMTN, ATP1B3, SERPINB10, KHSRP, ENAH, SPG7, PLA2G6, CSDE1, MYH9, VANGL1, ST3GAL2, BANF1, SNAPC3, CYB5D1,
ARID5B, SLCO4A1, NRP1, ANK3, OPHN1, GCFC2, FANK1, DENND1A, CCDC33, XYLT1, C21orf91, ABLIM1, PHYHIP, EIF1AD, ENPP6, DOCK1, TNIK, ZMYND8, ITGA1, KRT24, MAPKAPK3, PRR5, VAV3, EPCAM, CLEC2D,
TRPS1, RPS6KA5, RELCH, SCFD2, BACH1, COL18A1, VCL, TMEM88, AK1, KRT32, UPB1, SUN2, CAMK2G, HNRNPUL1, TRIM29, TFCP2, HMG20A, GKN1, PDZD2, ATP12A, LMNA, RBKS, STEAP4, CATSPERD, PDLIM3,
IFT43, MCC, OGDHL, SPTSSB, EGFR, ARHGAP44, PHOSPHO1, EPHB1, TARS1, RPTOR, PERP, SBF1, LPP, GPR132, PSME3IP1, MICU2, ATIC, RNF139, JAK1, ACAD11, HSPA14, ITSN1, GALNT14, CORO2A, CDCP1,
SPAG7, BMF, GPX1, CBR4, SUCO, KRT222, RPS15A, NUAK1, PLEKHA6, FAM171B, FKBP5, IMMP2L, PTPRK, KAT7, CIMIP6, RFX1, ART3, HS6ST1, MANSC1, CDV3, AOPEP, SCARA5, STK32C, LGALS3, IL33,
MRPS14, TBL2, RALGDS, BMAL1, IQSEC1, CLNK, DEPDC1B, PTPRE, SLC6A6, NGF, MAP3K20, CTBP2, FLAD1, PHC1, NME1, ITPR3, GALNT18, MTRFR, TSC1, CHD7, EMP2, KCNJ15, MSRA, PIR, PBX3,
NCOA3, SUFU, SDK2, PSAPL1, MGAM, SRP9, SIK3, API5, ALDH1A1, RNF5, H2AZ2, KCNB2, SPDL1, AGAP3, PLA2G4C, SLC16A14, MRGPRF, PTBP1, BEND3, TXNIP, GPCPD1, APP, FAM168A, CHST13, RPL27A,
BUD23, SVEP1, ETV5, ANKFY1, KRT6A, UBC, IPMK, GRAP, DSG3, GRID1, VPS53, RRP15, LOC646862, FZD2, DYNC1H1, LAPTM4A, BCL11A, GTF2F2, GPR15, NABP1, FOSL2, CUL1, ANXA5, DNAAF10, NGLY1,
APOOL, NT5DC2, GARRE1, SLC4A2, KIFBP, SNRPA, ADGRV1, COL4A1, DLX5, MTOR, RSPH4A, ITGA11, DPH3, ID4, SHC4, GUCD1, ATP2A3, ATL2, RHBDL3, KANK1, CCT6A, SAMD5, WWP2, ITPRID2, SORBS2,
RAPGEF4, ANKS1A, FMNL2, BRCA1, SFRP1, CNTNAP2, BCKDHB, RPL18A, LRP5, BAG4, ABHD17C, SCG5, POSTN, GPBP1, ST6GALNAC3, SLC27A1, PLXDC1, TSPAN9, NAT10, ARHGEF5, LHFPL2, BCS1L, ATP6V1C2, AFF3, AFMID,
ITGB8, GPANK1, GBP7, ELMO1, UCK2, MED13L, DAND5, KPNA3, WDR11, PDLIM5, TRIM45, TBC1D2B, MAB21L3, UGGT1, CYP2B6, RMP64, ITGA2B, TEAD3, TRPM3, SLC1A4, PPP3CA, TANC1, PRMT2, EIF3K, HYOU1,
DKK3, FXYD3, VTCN1, TENM4, CDH23, SASH1, LEFTY1, AUH, PPP1R9B, IL20RB, PDZRN3, ENPP1, ZC3H15, FRMD4B, GTF2B, TOMM40, TUFT1, WDFY4, ULK2, CITED2, DDX19A, FUT8, DERL2, PTGES, CLIC1,
EGFL6, HDLBP, ANK1, TM9SF3, XYLT2, ABTB3, ZFHX3, NKAIN3, TNNI1, AGFG2, TET3, ATF7, DPYD, CAVIN3, TRPM7, IQGAP1, TMEM192, LITAF, GPNMB, CHST9, PLEKHM3, PARP8, PTGES3, GLP1R, PTPRS,
CDON, TEDC1, APOE, PLIN2, FHAD1, NHLRC2, PKD1, SCN3A, SMCR8, ODF1, CCDC88A, DNAJC30, ECM1, TLE3, GRIPAP1, GUCA2A, SPRED1, ADGRG6, KIF24, CMSS1, PTPN6, GMDS, KATNBL1, SHROOM3, UTP25,
IFT25, HDIP1, ABCA4, DCTN5, KCTD20, POLR2M, CTH, DUSP6, KRR1, TMEM11, TPTE, RAB11FIP2, RNF19B, ZNRF2, USP44, GAREM1, FOXO6, MITF, VLDLR, CNPPD1, CSNK1G2, CD44, CAPN1, ISM1, ALCAM,
KDM3A, MAPK6, USP10, ANKRD55, RPS12, LONP1, TTPA, ANKRD10, TK1, SLC7A6, RAI14, FAM124B, GSN, TOM1L2, H2AX, STK24, FGD6, ERI3, TTLL10, PDE11A, SACK1H, ZC2HC1C, ANXA2, GPR84, IRX4,
BOC, STIM1, RANBP6, GTF2H3, CLYBL, INO80D, CDKAL1, SNX7, EIF2B1, TRAPPC3, PIEZO2, NFKBIA, PLPP1, INCENP, ATP2B1, NBR1, UGT1A6, GMPR, COL8A2, DDR1, FOS, RFLNB, EZR, TNRC18, SCEL,
PDZRN4, INPP5A, GNAI2, EFS, REST, CALHM5, TAX1BP1, PCDH7, CLDN1, SMYD3, ZBTB16, MRTFA, ANO4, HOOK1, IGSF23, PCNX1, SND1, MTRF1L, SYMPK, MARK4, KMT2E, TENT4B, TPT1, FBXL19, PRCC,
FRYL, RPS7, HDAC4, LHX2, ARPC5, CREB5, FZD6, ADAMTSL4, BIN3, AHNAK, PUM1, MTARC2, RBM25, DNAH8, SBF2, ATF7IP, SNX20, PLXNA2, CEP85L, RBM20, SMIM1, DIAPH1, NDUFA11, INPP5D, VDR,
MEF2D, LRCH1, NCALD, CACNB4, RIPPLY3, RAB31, TGM5, TPST1, PRRC2B, YPEL2, CHD9, PDGFB, PLEKHG3, NMU, GPATCH8, INTS3, RANBP9, UTRN, PPP2R3A, CHORDC1, NSUN2, BCAR3, SEPHS2, MSRB3, WWOX,
RGS2, FZD9, SLC3A2, SERPINB5, RAB5B, GAB1, CTIF, RGS12, ITGA6, ABHD5, PIEZO1, RBMS3, P3H2, CACNB1, MACROD2, ANO3, CCDC63, BTBD9, MRPL44, LRMDA, ACLY, CYP39A1, SLC4A10, PRRT1, PPM1H,
SLC14A2, SCAMP3, EFNA4, SCX, PHLPP1, TMEM127, ZHX2, SCNN1B, MED12L, PPFIBP1, CPE, RNF144B, RUNDC1, AGO3, RHOBTB1, MICAL3, KRT20, SPSB1, CYP27A1, SLC35B1, SEMA3C, GCNT2, LBH, TIMCC, FLNB,
POLR2I, TFAP2B, SYTL2, UBE2H, MIS12, TAFA4, POLN, SDF4, TMCC3, PKP1, TMEM63A, SF3B2, RANGAP1, FOXA3, TP53I11, MAPKAPK2, DRAM1, BCL9L, CCDC17, TIAM1, MBD2, TUBGCP5, MORN1, AP5S1, KXD1,
LYPD6B, DFFB, ST13, CDK5, SPTBN1, JUP, PLD1, AP1M1, LYPD6, LRIG3, SLC5A10, IQCE, TNS1, MACF1, MFGE8, PGS1, ZNF282, C19orf12, KCNQ1, DGKI, KCNE4, HOXB3, NCOR2, SPINK5, TMEM167B,
DST, NEDD4L, PTEN, C9, SRC, CERK, MPC2, TARBP1, MAFF, SPOP, MDH1, SLCO2A1, CLPP, CLUH, EMC10, PAQR6, ANXA8, SPIDR, OSGIN1, TCF3, MYO1E, IARS1, FAM117A, HIP1, RAB11FIP5,
RAB1A, MSH3, RANBP2, RABL3, IRF1, TCF7L2, BCL2L1, SFSWAP, MYO9A, RABGGTB, EFNB2, KLF13, PPP2R5D, RC3H2, SP110, CD9, NRBF2, AHCYL2, METTL16, SCARB2, RNF13, DGLUCY, SAMD12, STOX2, FHIP2B,
ITGB6, SPG11, TAGLN2, FAM53B, SDC1, CACNA1C, MID1, PWWP2A, CBFB, VWA2, CHMP7, PDLIM4, IPPK, PRKCH, MIDEAS, EVL, REEP5, TRNP1, SEZ6, EXOC4, LDLRAD3, UTP14C, ITGA2, OSBPL5, GLCCI1,
ZNF519, UQCRQ, PDLIM2, DCAF6, ASTN2, CTDSPL, TTC39B, ARMC12, STON1, PDGFA, HSPA1A, LIMD1, OGFOD3, GADD45B, LMO7, PCMTD1, DENND2C, AQP7, DOCK8, PRND, C11orf91, ADGRG1, ID2, ETF1, MEIS1,
KCNH1, RALGPS1, PHLDA3, LYSMD3, DYNC1I2, DOCK2, GPC6, ACOT11, BMPR1A, RP1L1, RUMY1, NPAS2, ARHGEF18, NFATC1, ACO2, CCDC51, PALB2, PDIA4, SLC35D4, LAPTM5, TEAD1, SLC38A11

Gene list: SOX9-24532713-HFSC-MOUSE
Study: PMID:24532713
